# FAM109A

Organism: Homo sapiens
Source: miEAA, miRTarBase mature

microRNAs (34):
- hsa-miR-1207-3p
- hsa-miR-138-5p
- hsa-miR-1972
- hsa-miR-214-3p
- hsa-miR-2861
- hsa-miR-3065-3p
- hsa-miR-3667-3p
- hsa-miR-383-3p
- hsa-miR-384
- hsa-miR-4267
- hsa-miR-4269
- hsa-miR-4297
- hsa-miR-4456
- hsa-miR-4514
- hsa-miR-4692
- hsa-miR-4755-3p
- hsa-miR-4757-5p
- hsa-miR-5571-3p
- hsa-miR-5581-5p
- hsa-miR-5582-5p
- hsa-miR-5702
- hsa-miR-615-3p
- hsa-miR-6715b-5p
- hsa-miR-6744-3p
- hsa-miR-6765-3p
- hsa-miR-6804-3p
- hsa-miR-6808-5p
- hsa-miR-6878-3p
- hsa-miR-6893-5p
- hsa-miR-7851-3p
- hsa-miR-7975
- hsa-miR-937-5p
- hsa-miR-939-3p
- hsa-miR-940
